Organism: Nakaseomyces glabratus CBS 138
Source: Gene Ontology annotations
Aspect: biological process
Evidence codes: IEA electronic annotation

Genes annotated directly (2):
- CAGL0F08789g: acts upstream of or within, IEA
- MET15: acts upstream of or within, IEA

GO term: L-cysteine biosynthetic process
The chemical reactions and pathways resulting in the formation of L-cysteine, 2-amino-3-mercaptopropanoic acid.
Identifier: GO:0019344
Synonyms: cysteine anabolism; cysteine biosynthesis; cysteine formation; cysteine synthesis
Parent terms: is a sulfur amino acid biosynthetic process; is a serine family amino acid biosynthetic process; is a proteinogenic amino acid biosynthetic process
